InterPro Predicted Protein Domain Annotations
Organism: Homo sapiens
Source: Harmonizome
Protein domains predicted for gene products based on sequence similarity to known domain signatures

## Wnt-8 protein
Genes: WNT8A, WNT8B

## Round spermatid basic protein 1
Genes: RSBN1, RSBN1L

## Melanin-concentrating hormone 2 receptor
Genes: MCHR2

## ADP-ribosylation factor-like protein 6-interacting protein 6
Genes: ARL6IP6

## Potassium channel subfamily K member 15
Genes: KCNK15

## Cysteine alpha-hairpin motif superfamily
Genes: CHCHD1, CHCHD7, CMC4, COX17, COX19

## CBF1-interacting co-repressor CIR, N-terminal domain
Genes: CIRSR, CWC25, LENG1

## Potassium channel subfamily K member 9
Genes: KCNK9

## Peptidase M12A, astacin
Genes: ASTL, BMP1, MEP1A, MEP1B, TLL1, TLL2

## Translin, C-terminal
Genes: TSN, TSNAX

## Ribonuclease P/MRP protein, subunit Pop5
Genes: POP5

## Ribosomal protein S4e, N-terminal
Genes: RPS4X, RPS4Y1, RPS4Y2

## NPL4, zinc-binding putative
Genes: NPLOC4

## C-myb, C-terminal
Genes: MYB, MYBL1, MYBL2

## Testis-specific serine kinase substrate
Genes: TSKS

## Ribosomal protein L32p
Genes: MRPL32

## Guanine nucleotide-binding protein-like 3, N-terminal domain
Genes: GNL3

## Kinetochore-Ndc80 subunit Spc24
Genes: SPC24

## Globular protein, non-globular alpha/beta subunit
Genes: UQCRFS1

## Voltage-dependent calcium channel, gamma-4 subunit
Genes: CACNG4

## Glycosyl transferase, family 25
Genes: CERCAM, COLGALT1, COLGALT2

## tRNA synthetase, B5-domain
Genes: FARSB

## Transcription elongation factor Spt6
Genes: SUPT6H

## Aconitase/3-isopropylmalate dehydratase large subunit, alpha/beta/alpha
Genes: ACO1, ACO2, IREB2

## Follicular dendritic cell secreted peptide
Genes: FDCSP

## Endonuclease VIII-like 1, DNA binding
Genes: NEIL1

## 8-oxoguanine DNA glycosylase, N-terminal
Genes: OGG1

## Nebulin repeat
Genes: LASP1, NEB, NEBL, NRAP

## Ribosomal protein L24e-related
Genes: RPL24, RSL24D1

## Williams-Beuren syndrome chromosomal region 28 protein homologue
Genes: TMEM270

